Organism: Homo sapiens
Source: Human Phenotype Ontology gene annotations

Genes with this phenotype in their diseases (1):
- ADA2 (adenosine deaminase 2): Sneddon syndrome (ORPHA:820, occasional)

Phenotype: Splinter hemorrhages
Thin, red to reddish-brown lines of blood (hemorrhages) under the nails. Splinter hemorrhages run vertically under the nails.
Identifier: HP:6000139
Parent terms: is a Abnormal nail morphology
